bent posture increased
Caenorhabditis elegans, WormBase phenotype annotations

Animals exhibit increased posture eccentricity (measure of circularity) or the mean number (and/or standard deviation) of instantaneous body bends.

Identifier: WBPhenotype:0002342
Parent terms: is a bent posture variant

Genes whose perturbation gives this phenotype (1):
- pxn-2 (Peroxidasin homolog pxn-2): (allele) WBPaper00037647
